Term: ICD10:Q782
Species: Homo sapiens
Database: DISEASES (Jensen lab), knowledge channel; confidence from 1 to 5

Genes annotated directly (1):
- ITGB3 (integrin subunit beta 3): confidence 5, MedlinePlus

Genes annotated directly: confidence 5, MedlinePlus | confidence 4, UniProtKB-KW (7):
CA2, CLCN7, OSTM1, PLEKHM1, TCIRG1, TNFRSF11A, TNFSF11

Genes annotated directly: confidence 4, UniProtKB-KW (5):
IKBKG LRP5 MITF SLC4A2 SNX10
